Structure: adult fruitless pSP-c neuron
Species: Drosophila melanogaster
Database: Alliance of Genome Resources curated wild-type expression
Description: Adult fruitless neuron with its soma in the posterior superior protocerebrum (Cachero et al., 2010). There is one of these cells per hemisphere (Cachero et al., 2010). Its arbors are mainly found in the ipsilateral superior lateral protocerebrum (Cachero et al., 2010).
Identifier: FBbt:00110527
Synonyms: fru-pSP-c; pSP-c neuron
Parent terms: is a fruitless expressing neuron; is a adult CNS neuron

Genes expressed here (1):
- fru (fruitless): (adult stage, in situ reporter) PMID:20832311
